# GOBP_OSTEOBLAST_PROLIFERATION

Organism: Mus musculus
Source: MSigDB 2026.2.Mm, GO biological process

osteoblast proliferation

Members (34):
- Fbln5 (fibulin 5)
- Cthrc1 (collagen triple helix repeat containing 1)
- Kcnq1ot1 (KCNQ1 overlapping transcript 1)
- Itgav (integrin alpha V)
- Mus81 (MUS81 structure-specific endonuclease subunit)
- Gdpd2 (glycerophosphodiester phosphodiesterase domain containing 2)
- Atraid (all-trans retinoic acid induced differentiation factor)
- Fignl1 (fidgetin-like 1)
- Ift80 (intraflagellar transport 80)
- Smad3 (SMAD family member 3)
- Igf1r (insulin-like growth factor I receptor)
- Plxnb1 (plexin B1)
- Ahr (aryl-hydrocarbon receptor)
- Mn1 (Mn1 proto-oncogene, transcriptional regulator)
- Itgb3 (integrin beta 3)
- Gata1 (GATA binding protein 1)
- Ccn1 (cellular communication network factor 1)
- Sox8 (SRY (sex determining region Y)-box 8)
- Ltf (lactotransferrin)
- Eif2ak2 (eukaryotic translation initiation factor 2-alpha kinase 2)
- Nell1 (NEL-like 1)
- Abl1 (Abl proto-oncogene 1, non-receptor tyrosine kinase)
- Bmp2 (bone morphogenetic protein 2)
- Grem1 (gremlin 1, DAN family BMP antagonist)
- Tmem119 (transmembrane protein 119)
- Sfrp1 (secreted frizzled-related protein 1)
- Gsk3b (glycogen synthase kinase 3 beta)
- Bcl2 (B cell leukemia/lymphoma 2)
- Osr2 (odd-skipped related 2)
- Hpse (heparanase)
- Junb (jun B proto-oncogene, AP-1 transcription factor subunit)
- Lrp5 (low density lipoprotein receptor-related protein 5)
- Npr3 (natriuretic peptide receptor 3)
- Rhoa (ras homolog family member A)

Exact source: GO:0033687
